Organism: Mus musculus
Source: Alliance of Genome Resources disease annotations
Evidence codes: IEA electronic annotation

Associated genes (1):
- Krt5 (keratin 5): implicated via orthology, IEA based on KRT5 (Hsa)

Disease: epidermolysis bullosa simplex 2F with mottled pigmentation
An epidermolysis bullosa simplex characterized by generalized blistering with mottled hyper- and hypopigmentation of the skin that has material basis in heterozygous mutation in the keratin-5 gene (KRT5) on chromosome 12q13.13.
Identifier: DOID:0111346
Synonyms: EBS2F; EBSMP; epidermolysis bullosa simplex-MP; epidermolysis bullosa simplex with mottled pigmentation; speckled hyperpigmentation, palmo-plantar punctate keratoses and childhood blistering; speckled hyperpigmentation with punctate palmoplantar keratoses and childhood blistering
Parent terms: is a autosomal dominant disease; is a epidermolysis bullosa simplex
